Disease: Familial Amyloid Polyneuropathies
Species: Mus musculus
Database: Alliance of Genome Resources disease annotations
Description: Inherited disorders of the peripheral nervous system associated with the deposition of AMYLOID in nerve tissue. The different clinical types based on symptoms correspond to the presence of a variety of mutations in several different proteins including transthyretin (PREALBUMIN); APOLIPOPROTEIN A-I; and GELSOLIN.
Identifier: DOID:9001512
Synonyms: Amyloid Neuropathy Type 1; Appalachian Type Familial Amyloid Polyneuropathy; British Type Amyloid Polyneuropathy; familial amyloid neuropathies; Familial Amyloid Neuropathy, Andrade Type; Familial Amyloid Polyneuropathies
Parent terms: is a Nervous System Heredodegenerative Disorders; is a Familial Amyloidosis; is a Amyloid Neuropathies
Child terms with annotated genes: hereditary systemic amyloidosis 1 (1); lattice corneal dystrophy (3)
Evidence codes: IEA electronic annotation

Associated genes (1):
- Tgfbi (transforming growth factor, beta induced): implicated via orthology, IEA based on TGFBI (Hsa)

Further genes annotated to more specific terms (4):
- Clu (clusterin)
- Gsn (gelsolin)
- Tacstd2 (tumor-associated calcium signal transducer 2)
- Ttr (transthyretin)
